Organism: Mus musculus
Source: Gene Ontology annotations
Aspect: biological process
Evidence codes: IBA biological aspect of ancestor; IEA electronic annotation; IMP mutant phenotype; ISO sequence orthology

Genes annotated directly (7):
- Ankrd66 (ankyrin repeat domain 66): involved in, IBA
- Hnrnpd (heterogeneous nuclear ribonucleoprotein D): acts upstream of, IMP PMID:22633954
- Nabp2 (nucleic acid binding protein 2): involved in, IMP PMID:25589350; IEA; ISO
- Potefam3a (POTE ankyrin domain family member 3A): involved in, IBA
- Rtel1 (regulator of telomere elongation helicase 1): involved in, IEA; ISO
- Tnks (tankyrase, TRF1-interacting ankyrin-related ADP-ribose polymerase): involved in, IBA; IEA; ISO
- Tnks2 (tankyrase, TRF1-interacting ankyrin-related ADP-ribose polymerase 2): involved in, IBA; ISO

GO term: positive regulation of telomere capping
Any process that activates or increases the frequency, rate or extent of telomere capping.
Identifier: GO:1904355
Synonyms: positive regulation of telomere end protection; up regulation of telomere capping; up regulation of telomere end protection; up-regulation of telomere capping; up-regulation of telomere end protection; upregulation of telomere capping
Parent terms: is a positive regulation of telomere maintenance; is a regulation of telomere capping
Regulates: positively regulates telomere capping
